16132688-Table1
Homo sapiens, Enrichr library GeneSigDB

Study: PMID:16132688
Set type: gene signatures transcribed from tables of published papers
Resource: https://pubmed.ncbi.nlm.nih.gov/22110038/

Genes (12):
5730508B09RIK, BBS5, CAST, CDK2AP1, HMGN2, NCK2, NUDT4, PRIM2, RPS25, TPRG1L, TRIOBP, WDR12
